# CASS4

Organism: Homo sapiens
Source: Harmonizome dataset Pathway Commons Protein-Protein Interactions
Set type: interacting protein
Association: protein-protein associations from low-throughput or high-throughput protein-protein interaction data
Measurement: association by data aggregation

Cas scaffolding protein family member 4.  (NCBI Entrez Gene Database, 57091)

Genes (31):
- EDC4 (enhancer of mRNA decapping 4)
- EPS15 (epidermal growth factor receptor pathway substrate 15)
- CBL (Cbl proto-oncogene)
- ABL2 (ABL proto-oncogene 2, non-receptor tyrosine kinase)
- AGO2 (argonaute RISC catalytic component 2)
- PIK3R3 (phosphoinositide-3-kinase regulatory subunit 3)
- SOS2 (SOS Ras/Rho guanine nucleotide exchange factor 2)
- GRB2 (growth factor receptor bound protein 2)
- CD84 (CD84 molecule)
- PIK3R2 (phosphoinositide-3-kinase regulatory subunit 2)
- PECAM1 (platelet and endothelial cell adhesion molecule 1)
- AP2M1 (adaptor related protein complex 2 subunit mu 1)
- AGO1 (argonaute RISC component 1)
- RAPGEF1 (Rap guanine nucleotide exchange factor 1)
- ASAP3 (ArfGAP with SH3 domain, ankyrin repeat and PH domain 3)
- MAP4K5 (mitogen-activated protein kinase kinase kinase kinase 5)
- PKM (pyruvate kinase M1/2)
- MPIG6B (megakaryocyte and platelet inhibitory receptor G6b)
- UBASH3B (ubiquitin associated and SH3 domain containing B)
- HNF4A (hepatocyte nuclear factor 4 alpha)
- SHC1 (SHC adaptor protein 1)
- CRK (CRK proto-oncogene, adaptor protein)
- TTBK2 (tau tubulin kinase 2)
- INPPL1 (inositol polyphosphate phosphatase like 1)
- UBASH3A (ubiquitin associated and SH3 domain containing A)
- SOS1 (SOS Ras/Rac guanine nucleotide exchange factor 1)
- PTPN18 (protein tyrosine phosphatase non-receptor type 18)
- CBLB (Cbl proto-oncogene B)
- DDX6 (DEAD-box helicase 6)
- PIK3R1 (phosphoinositide-3-kinase regulatory subunit 1)
- AP2A1 (adaptor related protein complex 2 subunit alpha 1)

Link: http://www.ncbi.nlm.nih.gov/gene/57091
